GO term: 1,3-beta-D-glucan synthase activity
Species: Candida dubliniensis CD36
Database: Gene Ontology annotations
Description: Catalysis of the reaction: UDP-glucose + [(1->3)-beta-D-glucosyl](n) = UDP + [(1->3)-beta-D-glucosyl](n+1).
Identifier: GO:0003843
Synonyms: beta-1,3-glucan synthase activity; callose synthase activity
Parent terms: is a UDP-glucosyltransferase activity
Aspect: molecular function
Evidence codes: IEA electronic annotation

Genes annotated directly (2):
- GSL2 (Gsl2p): enables, IEA
- GSL1 (Gsl1p): enables, IEA
